Vespa mandarinia: curated Gene Ontology annotations
Source: UniProt-GOA
Evidence codes: EXP inferred from experiment

extracellular region (cellular component, GO:0005576)
- Q7M3T3 (Vespakinin-M): located in, EXP PMID:1017116
